Organism: Bos taurus
Source: Gene Ontology annotations
Aspect: biological process
Evidence codes: IEA electronic annotation

Genes annotated directly (1):
- SLFN14 (schlafen family member 14): involved in, IEA

GO term: platelet maturation
A developmental process, independent of morphogenetic (shape) change, that is required for a platelet to attain its fully functional state. A platelet is a non-nucleated disk-shaped cell formed by extrusion from megakaryocytes, found in the blood of all mammals, and mainly involved in blood coagulation.
Identifier: GO:0036345
Parent terms: is a cell maturation
